Organism: Mus musculus
Source: miEAA, GO Annotations indirect mature

microRNAs (2):
- mmu-miR-19b-3p
- mmu-miR-301b-3p

microRNA set: 3'-phosphoadenosine 5'-phosphosulfate biosynthetic process (GO:0050428)
